Organism: Homo sapiens
Source: ChIP-Atlas target genes
Method: ChIP-seq peaks within 1 kb of the transcription start site, averaged over public experiments; at most 1,000 genes are listed

Genes ranked by mean peak score (2):
- NCLN (nicalin)
- MTRNR2L8 (MT-RNR2 like 8 (pseudogene))

Factor: NUP205 (nucleoporin 205)
